Arsenic Induced Polyneuropathy
Homo sapiens, Harmonizome dataset DisGeNET Gene-Disease Associations

Link: https://www.disgenet.org/browser/0/1/0/C0751852
Set type: disease
Association: gene-disease associations curated from genetic association studies
Measurement: genetic association by data aggregation from genome-wide association and other genetic association studies

Genes (61):
TNFAIP6 ATXN7 N4BP2L2 IL1B USO1 ZNF331 AKAP9 CRP HSPA1B TRAPPC10 CCL20 KRT10 AS3MT ERCC3 SRP68 TP53 RUFY3 CCRL2 ID2 IL1A CD83 SOD2 ERCC1 IL1RN ZFAND6
SSBP1 NDUFB8 MT1A NR4A2 SKIL CXCL3 TNIK TAF1D MINPP1 PTX3 IER3 USP13 GADD45B MTHFR CXCL2 GOLGA4 SOX18 CD44 CCL3L3 CCL4 PDE4B PFKFB3 KCNJ2 ZNF267 PIAS1
TNF TRA2A PNP RFX3 UBE2E1 INPP5A AQP9 PELI1 RGS1 ERCC4 SFPQ
